Organism: Arabidopsis thaliana
Source: miEAA, miRBase Seed family mature

microRNAs (2):
ath-miR841a-5p, ath-miR841b-5p

microRNA set: ACGAGCC
